GAD Gene-Disease Associations
Organism: Homo sapiens
Source: Harmonizome
Gene-disease associations curated from genetic association studies

## insulin; lipids; glucose
disease cluster belonging to disease group metabolic (Genetic Association Database)
Genes: LIPE

## exfoliation syndrome; glaucoma, open-angle; hyperhomocysteinemia
disease cluster belonging to disease group vision (Genetic Association Database)
Genes: MTHFR

## cerebral infarction; stroke
disease cluster belonging to disease group cardiovascular (Genetic Association Database)
Genes: F5, MTHFR

## coronary disease; coronary heart disease; mucocutaneous lymph node syndrome
disease cluster belonging to disease group cardiovascular (Genetic Association Database)
Genes: IL10

## diabetes mellitus, type 1; pancreatic diseases
disease cluster belonging to disease group unknown (Genetic Association Database)
Genes: G6PC2

## peripheral demyelinating neuropathies
disease cluster belonging to disease group cardiovascular (Genetic Association Database)
Genes: EGR2

## atrial natriuretic peptide activity after exercise
disease cluster belonging to disease group other (Genetic Association Database)
Genes: ACE

## carcinoma, hepatocellular; lcc - liver cell carcinoma; liver neoplasms; recurrence
disease cluster belonging to disease group cancer (Genetic Association Database)
Genes: MMP2, MMP9

## end-stage renal disease
Genes: ACE, NOS3, PVT1

## chronic renal failure; diabetes mellitus, insulin-dependent; diabetes mellitus, type 1; diabetic nephropathies; diabetic nephropathy; kidney failure, chronic; ventricular dysfunction, left
disease cluster belonging to disease group unknown (Genetic Association Database)
Genes: ACE

## axial skeletal defects
disease cluster belonging to disease group developmental (Genetic Association Database)
Genes: DLL3

## dna damage; neoplasms; skin diseases
disease cluster belonging to disease group cancer (Genetic Association Database)
Genes: GSTM1, GSTP1, GSTT1

## hdl cholesterol levels
disease cluster belonging to disease group cardiovascular (Genetic Association Database)
Genes: LIPC

## duodenal diseases; helicobacter infections; stomach diseases
disease cluster belonging to disease group infection (Genetic Association Database)
Genes: IL10, TNF

## behcet syndrome; nervous system diseases; ulcer
disease cluster belonging to disease group immune (Genetic Association Database)
Genes: MBL2

## atherosclerosis, coronary; tuberculosis
disease cluster belonging to disease group cardiovascular (Genetic Association Database)
Genes: ABO, ACP1, ESD, GLO1, PGM1

## coronary heart disease; myocardial infarction; stroke; cerebrovascular disease
disease cluster belonging to disease group cardiovascular (Genetic Association Database)
Genes: F8

## alpha thalassemia; alpha-thalassemia; anemia, hypochromic
disease cluster belonging to disease group unknown (Genetic Association Database)
Genes: HBA1

## breast neoplasms; carcinoma, basal cell; carcinoma, ductal, breast
disease cluster belonging to disease group cancer (Genetic Association Database)
Genes: TP53

## breast cancer; colorectal cancer; esophageal cancer; stomach cancer
disease cluster belonging to disease group cancer (Genetic Association Database)
Genes: MLH1

## increased plasma triglyceride and lower high-density lipoprotein cholesterol concentrations
disease cluster belonging to disease group metabolic (Genetic Association Database)
Genes: LPL

## cerebral ischemia
Genes: PROZ

## plasma lipid traits
disease cluster belonging to disease group metabolic (Genetic Association Database)
Genes: LDLR

## hyperhomocysteinemia; stroke
disease cluster belonging to disease group metabolic (Genetic Association Database)
Genes: F5, MTHFR

## carcinoma, squamous cell; laryngeal neoplasm; laryngeal neoplasms; neoplasm metastasis; squamous cell carcinoma
disease cluster belonging to disease group cancer (Genetic Association Database)
Genes: GSTM1, GSTT1

## adenocarcinoma; adenomatosis, pulmonary; hyperplasia; lung neoplasms
disease cluster belonging to disease group cancer (Genetic Association Database)
Genes: DNAI7, KRAS, IRAG2

## coronary in-stent restenosis.
disease cluster belonging to disease group cardiovascular (Genetic Association Database)
Genes: NOS3

## aortic valve stenosis; hypertrophy, left ventricular; left ventricular hypertrophy
disease cluster belonging to disease group cardiovascular (Genetic Association Database)
Genes: ACE

## typical migraine
disease cluster belonging to disease group other (Genetic Association Database)
Genes: INSR

## adenocarcinoma; carcinoma, non-small-cell lung; chromosome aberrations; chromosome abnormality; lung neoplasms; neoplasm of lung
disease cluster belonging to disease group cancer (Genetic Association Database)
Genes: EGFR

